# atrial heart septal defect 1

Organism: Homo sapiens
Source: Rat Genome Database disease ontology annotations
Evidence codes: IAGP association of genotype and phenotype; ISS sequence or structural similarity

An atrial heart septal defect type 1 associated with variation in the region 5p.

Genes annotated directly (7):
- BMP2 (bone morphogenetic protein 2): IAGP from ClinVar
- NTF3 (neurotrophin 3): ISS from MouseDO
- FOXP1 (forkhead box P1): IAGP from ClinVar PMID:25741868
- CCN1 (cellular communication network factor 1): ISS from MouseDO
- TPM1 (tropomyosin 1): IAGP from ClinVar PMID:28359939
- PTPN11 (protein tyrosine phosphatase non-receptor type 11): IAGP from ClinVar PMID:11992261
- TGFB2 (transforming growth factor beta 2): IAGP from ClinVar

Identifier: DOID:0110106
Synonyms: ASD1; atrial septal defect 1
Parent terms: is a atrial heart septal defect
